Organism: Saccharomyces cerevisiae S288C
Source: Alliance of Genome Resources disease annotations
Evidence codes: IEA electronic annotation

Associated genes (2):
- SCO2 (putative thioredoxin peroxidase SCO2): implicated via orthology, IEA based on SCO1 (Hsa), Scox (Dme)
- SCO1 (Cu-binding protein SCO1): implicated via orthology, IEA based on SCO1 (Hsa), Scox (Dme)

Disease: mitochondrial complex IV deficiency nuclear type 4
A COX deficiency, benign infantile mitochondrial myopathy that has material basis in homozygous or compound heterozygous mutation in the SCO1 gene on chromosome 17p13.1.
Identifier: DOID:0070493
Synonyms: MC4DN4; SCO1-RELATED CONDITION
Parent terms: is a autosomal recessive disease; is a COX deficiency, benign infantile mitochondrial myopathy
